Organism: Schizosaccharomyces pombe
Source: Gene Ontology annotations
Aspect: biological process
Evidence codes: IBA biological aspect of ancestor; IC inferred by curator; IEA electronic annotation; IGI genetic interaction; IMP mutant phenotype; IPI physical interaction; ISO sequence orthology

Genes annotated directly (15):
- elf1 (AAA family ATPase Elf1): involved in, IMP PMID:12110682
- gle1 (nucleoporin Gle1): involved in, IGI with rae1 PMID:18758733; IMP PMID:18758733; IEA; IBA
- hrb1 (RNA-binding and mRNA export factor): involved in, ISO
- kap113 (karyopherin/importin beta family nuclear import signal receptor Kap113): involved in, IMP PMID:15116432
- mep33 (translation machinery associated protein Mep33): involved in, IMP PMID:15116432
- mex67 (nucleoporin Mex67): involved in, IGI with rae1 PMID:11073978; IBA; IEA
- mog1 (Ran GTPase-binding protein Mog1): involved in, IMP PMID:11290708
- nup107 (nucleoporin Nup107): involved in, IMP PMID:15226438
- nup120 (nucleoporin, WD repeat Nup120): involved in, IMP PMID:15226438; IBA
- nup132 (nucleoporin, WD repeat Nup132): involved in, IMP PMID:15226438; IBA
- nup97 (nuclear pore complex component nup97): involved in, IGI with mex67 PMID:17846589; IMP PMID:17846589; IBA
- nxt1 (mRNA export receptor Nxt1): involved in, IPI with mex67 PMID:14963046; IBA
- rae1 (nucleoporin Rae1): involved in, IMP PMID:7706287
- spi1 (Ran GTPase Spi1): involved in, IGI with mog1 PMID:11290708; IBA
- tho2 (THO complex subunit Tho2): involved in, IC; IBA

Genes annotated directly: involved in, IC (6):
tho1, tho5, tho3, tho4, sac32, tho7

Genes annotated directly: involved in, IBA (8):
dbp5, iws1, mlo1, npp106, nup131, nup60, pci2, sus1

GO term: poly(A)+ mRNA export from nucleus
The directed movement of poly(A)+ mRNA out of the nucleus into the cytoplasm.
Identifier: GO:0016973
Synonyms: poly(A) mRNA export from nucleus; poly(A)+ mRNA export from cell nucleus; poly(A)+ mRNA export out of nucleus; poly(A)+ mRNA transport from nucleus to cytoplasm; poly(A)+ mRNA-nucleus export
Parent terms: is a mRNA export from nucleus
